Organism: Mus musculus
Source: Mouse Genome Informatics, Mammalian Phenotype annotations of single-gene genotypes

Genes whose perturbation gives this phenotype (7):
- Bmal1 (basic helix-loop-helix ARNT like 1): Bmal1<tm1Bra>/Bmal1<tm1Bra> PMID:15739187
- Smad3 (SMAD family member 3): Smad3<tm1Cxd>/Smad3<tm1Cxd> PMID:11285272
- Fgf9 (fibroblast growth factor 9): Fgf9<tm1Zgwg>/Fgf9<tm1Zgwg> PMID:28169396
- Prg4 (proteoglycan 4 (megakaryocyte stimulating factor, articular superficial zone protein)): Prg4<tm1Mawa>/Prg4<tm1Mawa> PMID:15719068
- Enpp1 (ectonucleotide pyrophosphatase/phosphodiesterase 1): Enpp1<ttw>/Enpp1<ttw> PMID:7344126; Enpp1<m1Amgn>/Enpp1<m1Amgn> PMID:19419305; Enpp1<asj-2J>/Enpp1<asj-2J> PMID:25479107
- Ank (progressive ankylosis): Ank<ank>/Ank<ank> PMID:10894769
- Nid2 (nidogen 2): Nid2<Gt(GST011)Byg>/Nid2<Gt(GST011)Byg> PMID:26683663

Phenotype: calcified joint
pathologic deposition of calcium salts in the joints
Identifier: MP:0003200
Parent terms: is a abnormal joint morphology
